# KAT6-related intellectual disability-craniofacial anomalies-cardiac defects syndrome

Organism: Homo sapiens
Source: Orphanet rare diseases and associated genes

A rare genetic neurodevelopmental disorder characterized by global developmental delay (DD) and variable degrees of intellectual disability (ID) with delayed or limited/absent speech development associated with neonatal hypotonia, feeding difficulties, cardiac anomalies and dysmorphic facial features, predominantly broad nasal tip and thin, tented upper lip. Microcephaly, frequent infections, gastrointestinal and/or ocular anomalies have also been described.

Associated genes (1):
- KAT6A (lysine acetyltransferase 6A): disease-causing germline mutation(s), PMID:25728775 PMID:25728777

Identifier: ORPHA:457193
Parent terms: is a Rare syndrome with cardiac malformations; is a Multiple congenital anomalies/dysmorphic syndrome-intellectual disability; is a Genetic multiple congenital anomalies/dysmorphic syndrome-intellectual disability
